Organism: Mus musculus
Source: Alliance of Genome Resources curated wild-type expression
Aspect: anatomical structure

Genes expressed here (3):
- Atp6v1b1 (ATPase, H+ transporting, lysosomal V1 subunit B1): (TS23, RNA in situ) PMID:21267068
- Cela1 (chymotrypsin-like elastase family, member 1): (TS28, western) PMID:26443822
- Foxa2 (forkhead box A2): (TS21, immunohistochemistry) PMID:9731531

Further genes annotated to more specific terms (4):
Akr1c6 Foxa1 Frat1 Kit

Structure: right lung accessory lobe
Identifier: EMAPA:17981
Parent terms: is a right lung lobe
Child terms with annotated genes: right lung accessory lobe lobar bronchus (3); right lung accessory lobe bronchiole (1); right lung accessory lobe alveolar system (1)
